UH-AH 37
Homo sapiens, DGIdb

Targets (4):
- CHRM3 (cholinergic receptor muscarinic 3): inhibitor; GuideToPharmacology
- CHRM4 (cholinergic receptor muscarinic 4): inhibitor; GuideToPharmacology
- CHRM2 (cholinergic receptor muscarinic 2): inhibitor; GuideToPharmacology
- CHRM5 (cholinergic receptor muscarinic 5): inhibitor; GuideToPharmacology
